Methylcrotonyl-CoA carboxylase subunits (MCCC)
Homo sapiens, HGNC gene groups

Methylcrotonyl-CoA carboxylase (MCCC) is a heteromultimeric complex that is composed of two subunits which are encoded by distinct genes. References: PMID:17360195.

Identifier: HGNC group 2047
Parent terms: subgroup of Biotin-dependent carboxylases

Members (2):
- MCCC1 (methylcrotonyl-CoA carboxylase subunit 1)
- MCCC2 (methylcrotonyl-CoA carboxylase subunit 2)
